Organism: Homo sapiens
Source: MSigDB 2026.2.Hs, GO molecular function

Members (17):
- PLOD2 (procollagen-lysine,2-oxoglutarate 5-dioxygenase 2)
- EGLN3 (egl-9 family hypoxia inducible factor 3)
- PHYH (phytanoyl-CoA 2-hydroxylase)
- P3H1 (prolyl 3-hydroxylase 1)
- P4HA2 (prolyl 4-hydroxylase subunit alpha 2)
- P4HA1 (prolyl 4-hydroxylase subunit alpha 1)
- EGLN1 (egl-9 family hypoxia inducible factor 1)
- P3H2 (prolyl 3-hydroxylase 2)
- EGLN2 (egl-9 family hypoxia inducible factor 2)
- OGFOD2 (2-oxoglutarate and iron dependent oxygenase domain containing 2)
- OGFOD1 (2-oxoglutarate and iron dependent oxygenase domain containing 1)
- P3H3 (prolyl 3-hydroxylase 3)
- P4HA3 (prolyl 4-hydroxylase subunit alpha 3)
- PLOD3 (procollagen-lysine,2-oxoglutarate 5-dioxygenase 3)
- OGFOD3 (2-oxoglutarate and iron dependent oxygenase domain containing 3)
- P4HTM (prolyl 4-hydroxylase, transmembrane)
- PLOD1 (procollagen-lysine,2-oxoglutarate 5-dioxygenase 1)

Set: GOMF_L_ASCORBIC_ACID_BINDING
L-ascorbic acid binding
Exact source: GO:0031418
